PMC2744676__F2
Homo sapiens, Harmonizome dataset PFOCR Pathway Figure Associations 2023

Diagram depicting proliferative and survival signaling pathways in cells (Pathway Figure Optical Character Recognition, )

Study: PMC2744676
Link: https://pfocr.wikipathways.org/figures/PMC2744676__F2.html
Set type: pathway

Genes (9):
BAD, BAX, CDK4, CDK6, EGF, EGFR, MTOR, PI3, XIAP
